# Plasma lipoprotein assembly remodeling and clearance

Organism: Homo sapiens
Source: miEAA, miRPathDB Reactome mature

microRNAs (3):
hsa-miR-365a-3p, hsa-miR-5590-5p, hsa-miR-8053
